Organism: Bos taurus
Source: Gene Ontology annotations
Aspect: molecular function
Evidence codes: IEA electronic annotation

Genes annotated directly (2):
- MCHR1: enables, IEA
- MCHR2: enables, IEA

GO term: melanin-concentrating hormone receptor activity
Combining with the cyclic peptide hormone melanin-concentrating hormone to initiate a change in cell activity.
Identifier: GO:0030273
Synonyms: MCH receptor
Parent terms: is a G protein-coupled receptor activity; is a protein-hormone receptor activity
